Transcription factor: ZNF705A (zinc finger protein 705A)
Species: Homo sapiens
Database: ChEA3 tissue library, fibroblast
Content: genes co-expressed with the factor in samples of this tissue

Co-expressed genes (300):
RP11-767C4.1, FSHB, KRT8P2, RP11-234B24.5, RP11-432M8.12, RP11-432M8.18, CTD-2014N11.3, SLC39A12, PRAMEF8, C1DP3, BRWD1P1, RP3-323B6.1, NPM1P28, DPP3P2, RP4-792G4.3, RP11-5O23.1, RPS2P6, NRBF2P2, NUS1P2, RP13-926M18.1, NUS1P3, POU1F1, PRELID3BP10, CHAD, HMGN2P10,
RPL18AP8, USP12PY, RPS15AP5, AC007283.4, CBX1P3, CFL1P4, SLC25A14P1, RSL24D1P1, RP11-603B24.1, RP11-555H23.1, HS6ST1P1, PROS2P, SETP4, FAF2P1, TRHR, DNAJB1P1, CLEC2L, PRR15L, EGLN1P1, RP4-785G19.2, RP11-444J21.2, NKX2-2, RP11-299H22.3, RP11-641C17.3, GPRASP3P1,
RPL7P34, AC073150.6, KCNG2, HNRNPA1P46, FGR, KRT18P46, RP11-480O10.2, HSPA8P20, ATP5PBP2, SPINK6, RPL13AP2, SDHCP2, CGB2, ACTL6B, PTBP1P, PCDH20, AGR2, RPS7P4, RPL7AP73, ABCB10P3, CTBP2P6, RP11-3L10.3, ELAVL4, RP11-160C18.2, RP11-507K13.4,
HNRNPA1P66, LYPD8, EIF4A2P2, RPL36P2, RP11-490G8.1, RPL12P43, RP11-674I16.2, LRRC3B, MKRN4P, NF1P12, RP11-286H14.4, VDAC3P1, TSPYL6, SNRPGP10, CPLX2, RP11-486E2.1, RP1-22N22.1, RP11-104D21.2, RP11-39C10.1, GRAMD4P8, ATP5F1AP3, CTD-2013N17.1, RP11-49E18.1, CSNK2A3, MYL6P1,
RPL21P116, F8A2, RP11-69M1.1, RFPL4AP5, IGLV1-41, GFRA2, AC006026.9, RP11-29O13.1, ATP5MC1P8, SIX6, RP11-685B14.1, RP11-286N22.8, LL0XNC01-131B10.2, CTB-95D12.1, RPL10AP5, RP1-102E24.9, AP3B2, PRELID1P4, Z83313.1, POMC, MTND5P19, RPL12P18, POTEJ, AC018804.6, RP11-215A21.2,
HNRNPKP5, WWP1P1, RPL12P40, AC004159.1, HNRNPA1P53, RPL24P8, GABRD, CTD-2033A16.2, ENTPD2, TMEM179, RP11-40H20.5, EIF4EP3, UBBP3, EIF4BP8, AC007272.3, PCDHAC2, RPL18AP16, CTRB2, LA16C-3G11.7, ATP4B, LL22NC03-88E1.18, RPL4P1, AC064850.4, CTC-425K20.1, AGGF1P3,
RP11-529H20.3, IQSEC3, RP11-609L3.2, DRD2, AC105342.1, LRRTM3, RPSAP21, GJA4, AC026369.1, AC013470.6, SERTAD4BP, MEMO1P1, ENSAP2, RP11-152C15.1, RPL30P4, RPL7P38, RP11-115L11.1, HSPD1P5, JAKMIP1, ACTG1P21, HSP90B2P, RP11-163G10.2, IQCB2P, PGAM1P6, TUBB8,
RP11-548K12.6, RP11-736N17.11, RPL4P6, RP11-466F5.9, SEC63P2, OMP, RP11-435I10.3, AC092066.6, CTD-2299E8.1, LHX3, FTH1P16, AC063976.1, WI2-2334D6.1, RP11-488L18.1, KHDRBS2, FOXO6, EEF1GP8, CDRT15, HSPA8P11, RPL17P33, RPS23P1, RPL36AP13, RP11-252P18.1, MTRNR2L13, DMRTA2,
CYP51A1P2, CELF3, RPSAP18, RPL4P3, XPOTP1, INHCAP, RPS4XP16, NPM1P32, EIF4BP3, RPRML, ATP2B2, RP11-445P17.5, RPL7P2, SCN2B, KCNIP1, EEF1B2P2, CTD-2349P21.1, RP5-937E21.8, EEF1A1P31, RPL26P30, FCGR2A, RP11-399N22.3, AC005776.1, SYT4, MYL12AP1,
LL0XNC01-221F2.2, RBM8B, MTATP8P2, CRYBA4, RP4-791C19.1, GJD2, EPN3, AC087350.1, RP11-288C17.1, AC022182.2, MTCO1P31, CITED1, WASF4P, NONOP2, MIX23, RP11-416L21.1, KRT19P1, UBA52P6, LRRC4C, NOG, RAMP3, ITPRIPL1, HSP90AA5P, CDC27P1, RP11-700P18.1,
OR7E126P, AC000367.1, EEF1A1P33, HTATSF1P1, RPS26P2, DUSP8P1, FXYD3, KRT13, KLHL34, RP11-467J12.2, PAX1, NHLRC1, RP4-740C4.5, RPL21P112, SMIM2, LYPD4, HDHD3, BEX5, RP3-455H14.1, FST, RP11-44M6.3, TOB2P1, RP11-235E17.5, RSKR, RP11-389O22.5,
RP11-77K12.5, UPK1A, ZNF280B, AC111155.1, CD226, HSPA8P14, RP11-334E6.2, BTBD7P1, SLITRK1, CTC-260E6.9, RPL13AP20, BLNK, SCAND3, KASH5, RP11-824M15.3, ATP5F1BP1, IGFL3, AC000089.3, SPATA17, AZGP1P2, AMER3, SHROOM1, KLHL30, SPINK7, CDC27P2
